Relations of Homo sapiens UGT2B17 in curated interaction databases, through Pathway Commons

UGT2B17 interacts with AR (IntAct) [PMID 26175416]; CNPY3 (BioGRID) [PMID 36966971]; FBXW8 (BioGRID) [PMID 31343991]; NCOR1 (IntAct) [PMID 26175416]; NCOR2 (IntAct) [PMID 26175416]; ONECUT1 (BIND) [PMID 14988562]; PRKDC (IntAct) [PMID 26175416].